Organism: Homo sapiens
Source: Harmonizome dataset TISSUES Text-mining Tissue Protein Expression Evidence Scores
Set type: tissue
Association: protein-tissue associations from automated text-mining of biomedical literature
Measurement: association by text-mining

Genes (1567):
NANP, KRT9, CD4, BAG1, APOE, CD79A, ACP3, PARVA, TSPO, KRT7, KRT20, DNAH8, SENP3, DHFR, GPI, TNF, HSPA4, MUC5B, GPAT3, ACKR1, CTSL, G6PD, TUBA1A, BAG5, ALB,
TCN2, MUC2, LAP3, LPO, EML4, HSP90AA1, CDX2, IL4, GYPE, PIP, DECR1, CAT, KRT83, CDH1, CD99, GAPDH, CD2, ALK, TMPRSS13, HLA-B, CENPV, NELFCD, UPRT, FDFT1, TLR2,
SRM, TF, IL2, ODC1, CALM2, CALM1, ZNF675, CALM3, MAST4, METAP2, GNPDA1, FN1, TPI1, MLH1, MSH2, FTL, CD36, LAMP1, FTH1, MGAM, NRAS, GLB1, USP9X, GMPR2, HSPD1,
CSN1S1, CHN2, GYPA, MUC6, RPS12, WDSUB1, IDH2, PKD2L1, ENTPD2, EPB41, CTSB, DHODH, CLPB, KRAS, SMARCA1, DDX19B, PGAM2, TRIM55, ME1, PGD, MUC1, RNF175, BACE1, P4HB, SCARB2,
PGAM1, LMLN, BPGM, MGAT4C, LY6E, H2AC20, H2AC18, H2AC19, LTF, MR1, CALR, ADSL, ME2, CEMP1, CPA5, PFKM, SCARB1, ME3, MDH1, UMPS, ARL1, NOS2, CHRM2, ANK1, IFNG,
ADGRL1, GALP, MYD88, RBKS, IL10, SERPINH1, PSTK, PRF1, PFN2, ATP13A1, CD40, HRAS, NPTN, POLR2I, HAMP, TYMS, EEF1A1, SRI, NT5E, TUB, GSR, KLF11, EEF1A1P6, ZMPSTE24, POLI,
PKLR, SCP2D1, UBOX5, TLR4, DPM1, SLC19A2, NELFE, ALPP, CR1, EMP2, GSTA2, ALPG, ALPL, RBM19, RACK1, SHMT2, CD81, PIGL, SHMT1, KRT39, POLR3GL, PKM, TP53, GSTA3, DOHH,
GSTA4, CST1, DRG1, GSTA1, MBL2, NAPSA, DNAH10, PFN4, ANXA5, ENO1, NDUFAB1, GNPDA2, ZNF224, ZC3H18, NME1-NME2, TOP1, METAP1, HK1, POLR2A, ADK, RIC8A, NME2, PRDX6, DHPS, TLR9,
PDXK, TENT2, CD86, SRC, TIMM17A, LONP1, AIG1, APRT, PTS, TUBD1, GLYATL1, GNPNAT1, PFN1, MDH2, CRABP1, CSF2, TRIM63, TFRC, RPAP3, SOD2, FDPS, CCL3, ITGA2, RAB1A, ZNF106,
FYTTD1, TPO, CTSS, TGFB1, PLA2G1B, GYPC, KRR1, SENP6, MCF2, CAPSL, IL1B, TRDMT1, LYZ, ACO2, PCYT2, PIGY, TTC29, SERPINA4, KDELR1, MIF, SEC61A1, GNG8, CD9, CDKN2A, NDUFA5,
UFM1, CC2D2A, ALAS1, IL4I1, FIGN, LSM12, SUPT3H, ATG3, POLR2G, CACNA1G, TPR, TTLL12, STOML1, DPAGT1, RHOBTB2, ICAM1, SRCAP, CHGA, NTSR1, TBCEL, CTRL, ABCF3, STIP1, EEA1, SAG,
RPL21, HTN1, DENND2B, SURF4, RHBDL1, IL1A, G6PC1, ERBB2, EZR, LHCGR, POLR2L, MRC1, DNM2, RBSN, RSPH1, KDR, GPLD1, PYGB, SQLE, ALDOB, PYGL, RAB2A, IFNA1, PYGM, TRIM9,
FYB1, LDHA, UGGT1, PTPRD, GDA, PTPN12, KLK3, CD80, CEL, AMD1, C3, CARS2, PIGK, TXN, IGHV3-30, PAPSS1, GSX1, CFP, TUBB, ROS1, PMS2, CASP8, NDUFA1, LAMP2, HKDC1,
DNAH9, CRK, COQ9, IL6, DGKQ, ENGASE, NEUROG1, GTF2IRD2, CXCL10, KRT8, ZFP2, BDKRB2, AURKB, CHRM3, PIGW, LRRN4, AHCY, ENO2, THY1, AP1B1, CDK10, MSH6, CCL2, ADA, OXSM,
IFT27, SERPINB6, MLANA, SKA3, PTPN11, EIF4G1, PXMP4, NFS1, EIF2S1, CETN1, PIK3CA, ZNF135, REXO4, CAPN7, MARCKSL1, ATP12A, MORC2, DERA, ATP4A, MOB1B, CPB2, MMP11, ESYT2, ENPEP, RPL5,
S100A9, MAF1, PLEK, RPA1, RUNX3, SEPHS1, SYP, NOP58, HSDL2, ADCY2, PGK1, DHX8, RPL3, VPS41, ORC1, TLR5, IGHV3-9, NMT1, UPP1, CASP3, B9D2, ACER3, PIGV, MORC1, CALB2,
ECM1, RIOK3, MKS1, KRT5, PTPRC, ALDOC, CD68, PHF12, TREH, YKT6, ARID2, VPS72, TG, DDX24, DNAJB1, CDC45, CDK1, EIF4G3, NKX2-1, VPS4A, SIRPA, CXCL8, CD44, GLRXP3, LARGE2,
ERH, PI3, FLOT1, ZFP1, LCT, PCNA, PRODH, SF3B4, PCSK6, HMGCR, APP, PPA1, HM13, TRIM37, PWP1, SMARCA4, CYLC2, HDAC9, SMARCA2, MBD5, ORC5, PGLS, PPT2, LGALS3, DDX21,
RPL35, PPIL2, AKR1A1, SYT5, NLRP8, VEPH1, LMAN1, RAB5A, DYNLL1, TNFSF15, CHCHD4, CTSD, EPRS1, TDP1, ACTA2, MCM7, GRIP1, MBOAT2, DNTT, CTBP2, PPEF1, GET1, PDPN, PPP5C, RAP1A,
ISCA2, PTGS2, MAST3, SF3B2, SDHAF3, CD209, RCAN2, RPE, FECH, ASAP1, CNKSR2, CCL4, ENDOG, ALDOA, ITGAM, RPL23, ZMIZ1, DNAJC7, HDAC7, B9D1, A2M, GOLPH3, SLC29A3, CD55, GGACT,
ZNF692, CSNK2A1, AEBP2, CD69, CAST, DHX9, DUT, BSG, CDIPT, MTPAP, PEX2, SLC4A1, RPS10, H4C3, H4C2, H4C1, H4C6, H4C5, H4C4, H4C12, H4C11, H4C9, H4C8, PGS1, H4C15,
TKT, H4C14, H4C13, H4C16, EFS, CAGE1, MVK, MUC4, PAOX, CCL5, MAPRE1, RBM25, ABCA3, CLASP1, RPS2, ELANE, ATG12, GSPT1, ARG1, SLK, UQCRFS1, EGFR, PIGB, SPAG1, RPL13A,
RPL24, COQ6, F2, MOB1A, ISYNA1, CAND2, MOCS2, CTXN1, CD59, RHO, LCN8, SECISBP2, HSFX2, HSFX1, RAD52, RPS14, SERPINB3, CDKL2, MRC2, AIMP2, PLCB4, RASGEF1B, ATP6V0A1, PGM3, CD40LG,
SCN10A, MCM10, TBPL1, ARF6, EIF4E, TK2, PLK1, MARS1, GOT2, MCM4, MARCKS, IDO1, CTSC, CSNK2B, CXCL2, TDH, VWF, LEMD3, ATP11A, BBOX1, SALL1, RNASE1, IL31RA, TAT, ABHD14A,
CA1, PIWIL1, SUMF2, MARS2, ATG10, RAC2, GAPDHS, ZNF347, TKTL2, WRN, PUS1, DNAH14, DNAH12, NGLY1, OAS3, LRPAP1, KNG1, HECW1, PPIG, MMUT, ARPP21, CEP135, NEK1, GOT1, NCR1,
SLC29A2, HMGA1, GZMH, UPK3B, PANX2, FGF6, SLC2A4RG, AKT1, HPR, PABPC1, GNLY, YJU2B, NIT2, GK, RAC3, SYNE2, LGALS7, OR10A4, NOX1, CD74, ENTREP3, DGKA, RAC1, HDAC11, AACS,
MAT1A, CXCL3, COX15, CANT1, DNM1L, MYB, GATA3, FASN, CXCL9, LGALS12, PIAS2, CSHL1, CRTC1, NBPF10, ESR1, SPTA1, TP63, ATP4B, CACTIN, PPP3R1, GNPAT, ARHGEF11, POR, SLC71A1, NOXO1,
SYT11, SPARC, HDAC3, OR5AC2, STAT1, FOXP3, IDH1, TOX, GFER, KLRG1, HLA-DMA, PTDSS1, PEX19, POLR2E, PCBP4, PELI1, MAML2, APOL1, CARD17P, DNAH5, MAGEB1, CRP, CSPP1, PISD, HAGH,
RPS13, UBE4B, ANAPC4, CDC23, CNN2, CLEC3A, HP, PCDHGA10, PARP1, BOP1, MCM8, PSME4, RPS7, CDA, PEX16, XRN2, NLRC4, H2AC14, H2AC7, H2AC12, SOCS2, POLR3B, H2AJ, PTK2, OGT,
DICER1, CDK12, MACROH2A2, HEBP2, CLEC2A, CD5, LDHAL6A, CD1E, H2AC17, H2AB1, GPS1, H2AZ2, RPIA, SGO1, H2AB2, H2AC11, ANAPC11, PMP2, AMPD3, PEAR1, RAG2, LDHC, TNFRSF8, KRT18, CLEC2B,
SEPSECS, H2AC8, H2AC4, IARS1, COQ7, PNLIP, MAPK4, RAB32, CYP51A1, TPP1, CLEC10A, AK2, TNFRSF4, PRMT5, MCM2, TAMALIN, GLUD2, HBA2, RAB7A, PRIM1, RPS3A, SCD, GAST, CHM, RPL27A,
LHFPL5, RAB5B, RPS17, RARS2, KCNK3, EEF1B2, FBF1, DYNC2H1, SLC46A1, PARG, TGM6, TSPYL2, MYO1B, SIRT2, PRMT6, PTAFR, SPAG6, HNRNPF, RUVBL1, SEC63, DDX47, LGALS13, PLCB1, PIGT, CCNB2,
STRBP, GALNT12, VRK1, ARL3, MAOA, EIF2AK4, DNASE2B, SNRNP200, CYCS, LPIN3, ZBTB25, GPR148, DNAI1, SLC35G5, RPS27, SELENOI, STING1, RNASEH1, GPX6, SNORA29, HINFP, ABCE1, CHFR, CKAP4, SDHB,
RBM15, LCP1, RBM17, NCBP3, MERTK, NAV2, MT3, FSCN1, TARS2, RUVBL2, KLHL21, BCL2A1, MCCC1, SLA, MED23, REM1, CDC16, TSR1, GPT2, OASL, PRICKLE2, MSLN, CAMTA1, TOX4, UBE4A,
HBA1, CDC27, ARSD, MAPK1, KTN1, DACT2, ATP5F1E, FXN, OAS2, HIC1, PLK2, AARS1, ADD1, PTMS, PRPF19, FUT4, PRSS1, NFIC, TFF2, NFIX, FKBP1A, CTNNB1, DYRK2, SMC5, CD34,
ARSL, CCNK, ZFR, PRICKLE1, DNASE2, ANK2, CSK, GPR135, CPSF1, WFDC2, UBE2L3, PARP3, CPSF3, TCN1, IL17C, PTPN1, H1-2, ARHGEF19, ALOX5, CLTRN, DCTD, PC, SRPX2, CHKA, TMSB10,
MCMBP, RAE1, NOP56, ACOT7, CYP2D7, PEX14, FOXRED1, AGO1, SEC24B, CYP2D6, PODXL, C2, ARL2, CPM, SIX5, SNX9, GADD45G, SLC2A5, TDG, NAGPA, NBR1, GPR176, SEMA7A, RFK, MAP2K1,
TARS1, U2AF2, FBP1, PLBD2, GDF6, CNOT7, STAT2, CHST3, CDSN, AFM, MMAB, RAP1B, SIX4, CETN3, HSPB6, CDK7, LIPA, RNPEP, TNFRSF13C, ASPM, MLC1, TMOD3, CAD, ZC3H13, FRY,
CDC6, LDHAL6B, PALLD, TRIO, CHMP2A, SUCLG1, FCN2, MCM6, ABCG4, AKTIP, NID1, FGB, CD8B, EMC3, RCAN1, SYT7, MAP1S, DSG2, SPINT2, FPGS, IL3RA, CNR1, CAND1, WASF3, LTA,
REL, PIGM, SFTPB, HSD17B4, UNC93B1, EGOT, IFNE, SCG3, FOXJ2, VAV2, COX6CP4, NGB, FMN2, CNST, B4GALT6, DYNC1H1, SLC27A2, PGK2, KIF1B, YARS1, RNASET2, GLUD1, UBE2A, SPON2, SSNA1,
TXK, DEAF1, COPE, PKN2, MACROH2A1, HK3, UBE2I, OTC, WARS1, PACRG, CAMLG, FAF1, POU2F2, RAD54B, ASNS, PPID, GPT, TXNDC9, HEMGN, MYO10, POLA1, ICAM3, FMN1, PAICS, ABCA2,
TOMM40, ZRANB2, CDK20, NOS1, WDR20, ACE, AKAP13, RPL10, DARS2, APEH, NOXA1, AADACL3, TUBGCP4, CDK8, PGR, DISC1, GTF3C1, TJP2, TMEM67, NUDC, RBX1, H1-0, CCNC, DAND5, ADAR,
NME1, UNC119, LMX1B, CNGB1, SMPD1, TJP1, SPTBN1, EIF3A, GEN1, NHERF2, MEGF6, SERPINB1, EPX, TCEA1, PSPC1, LRRC25, NOX3, CMPK1, BACE2, AZU1, PIGC, COL11A1, OAS1, NAV1, PPAN,
GSTM3, UBE2N, RIOX2, MCOLN1, CUL2, PIDD1, AMT, DHDH, GALM, HNRNPDL, GLDC, TOLLIP, PARD6A, CCR5, SHD, VSX2, PEPD, CAPN1, UBE2D2, NPL, GSN, P4HTM, RAB11A, NXF1, MMAA,
SELENBP1, SCP2, BLOC1S6, COTL1, IL2RA, CBS, TCHH, LRAT, APOBEC3G, CCL8, GZMK, TFCP2, STAG2, EXOC3, ELOVL6, DBF4, PNMA1, HMBS, BMX, CTSA, DARS1, EML1, CD177, OFD1, CARS1,
PEMT, SKAP2, NEK2, SRRM1, XPO5, PTGER4, PFKFB3, GREB1, PGRMC1, INF2, AHI1, FCF1, EVPL, KRT84, RAB13, PDE11A, TINF2, TENT4A, MAN1A1, KIFBP, MORF4, TET1, STXBP1, CRPPA, SIL1,
NFYB, PPP1R15B, CCL15, SMOX, SAMM50, LRBA, DGAT1, PFKFB2, PRKCI, FUCA1, TRAC, PKN1, CACNA1H, LXN, SH3BP5, RBBP9, AK1, UBE2K, RFC2, TBP, PLA2G7, GLRX, RRAS, HAP1, ICMT,
EXO1, MTAP, MPI, GCM1, RPGRIP1L, PIN1, SELENOS, RNF31, IMPDH1, CDK9, CCL1, SEPTIN5, NDUFS8, MTR, CPVL, PRMT1, DVL1, PAK1, CD1D, XRCC4, CA3, TRIM24, ABO, CAMK2B, RPA2,
TNKS, MAN2B1, POLD1, PABPN1, ITK, SNAP91, SPAST, SERP1, DLC1, NACA3P, DCTN1, XYLT2, KHDRBS3, FSCN3, TRPM5, ZAN, LAMC1, MAP4, IL7R, RNGTT, ZNF35, VAMP1, PANX1, FSCN2, CNTLN,
ADSS2, PAG1, POLL, LATS2, SP100, MATK, FUS, IGHV1-2, CRHBP, VARS1, SLC2A1, RANBP1, DDX6, CTSH, ACSS2, SLURP1, SRCIN1, PID1, USP5, GTF2B, HEXD, ALDH18A1, CCNE1, CAPN10, NEBL,
LIM2, RGMB, SCN3A, PIK3C3, PIR, NACA, ZFYVE9, AXIN1, FANCL, PRKD3, WEE1, PEBP1, GPR162, APOB, WIPF2, IMPA1, ITPR3, THOP1, ALAS2, CDT1, ADIPOQ, DUSP4, CALU, GGPS1, SPTB,
GET4, SLC3A1, ST6GALNAC1, UNG, EPGN, ADCY4, SCX, KDM1A, TREM2, IGLL5, IFT122, SPON1, CD2BP2, ARG2, ETV6, HLA-DRB1, SACS, HRH2, DAB2IP, MCHR1, CYBA, GP2, SRRM2, ADCY7, CACNA1F,
XYLT1, ITPR1, CCL7, IGF2, MGLL, RP9, HOXC6, EEF2, TMOD4, NXN, SFN, LDHB, TTN, WT1, A4GALT, POTEI, CXCR2, KRT14, CHRFAM7A, PTGER2, SPTLC2, AVIL, ACT, TFR2, MTA1,
ENTPD8, H2AX, DR1, PAPPA, NUTF2, ZNF79, LIG1, IFIT3, DMRTA1, B4GALT1, MFRP, SOD1, CST4, POTEF, ADCY5, MICB, CD70, SPX, MYEF2, ACP2, FCN3, SART1, MUC13, SMUG1, TRIM47,
ANXA7, CAMK2G, TAP1, FEN1, LAMB2, ANPEP, IFI30, TMPRSS2, SCN8A, ADCY1, TICAM2, UGP2, FKBP2, CCNH, ADCY9, PTOV1, ADCY3, TIMELESS, DEFA5, LIG4, MPV17, BCO1, TP53INP1, CLDN18, PTPRR,
STAT6, SLC67A1, WNK1, FANCB, IRGM, SPAG7, ROM1, SDHD, COLEC12, CA2, KCNJ13, RRM1, HNRNPC, FDXR, SCG5, SEMA3B, HTN3, FADS1, ST3GAL3, TNFRSF11A, SLITRK1, EDN1, OGDH, HLA-A, HGS,
LBR, LMNA, ABCC3, ENTPD3, COL14A1, NCBP1, NAT1, GCH1, FZD8, SLC20A2, UNC13D, PTN, LRP5, HES1, ARSA, BTK, ADCY10, ACP1, FZD10, WWTR1, LDLR, CRAT, MED28, MIXL1, CXCL5,
GLO1, CTNNA1, FADS2, KAT5, FAH, POU2F1, SERPINA2, TGFBR1, NRGN, PRRC2A, ASS1, LY75, RNMT, CLDN1, TYRO3, CYP20A1, FZD5, ADCY8, CILK1, CFC1, ELAVL1, PHLDA1, DEK, PAK3, CLDN7,
RPTOR, TAF8, FZD9, CFB, NOX4, PPP1R12A, MSRA, PROP1, TACSTD2, PPP1R14A, NEU2, HLCS, CTNNBIP1, TCF4, RPL7A, PDHX, SLC25A16, MGAT5, RPL27, BRCA1, PAF1, KISS1, ADCY6, GSX2, SHC4,
SNRNP70, CAPNS1, FCER2, GLI1, ADGRL3, B2M, H3-7, ZC3H12D, ACTG2, RNH1, PDP1, DKK2, PBK, PYCR1, KLKB1, H3-3B, H3-3A, PHB1, FLNB, GOT1L1, PCNT, ESPN, IFNGR1, CAMKV, FH,
FES, FNDC3A, SLC6A1, ZNF77, ERVW-1, ASPA, LCK, SRA1, CFAP410, GNMT, JPT1, FZD6, IMMT, IFNA21, IL18BP, HPRT1, CASK, RPS16, KLHL27, POLDIP3, SLC34A2, ATF1, HSPA9, SFRP5, RGMA,
NF2, HAT1, TFF3, ERBB3, PNP, ARF5, NDUFB9, HRH1, MAPK11, PLAG1, ANTXR1, ENO3, CANX, CD37, ANXA4, GAK, HBE1, MTTP, HRH4, SYK, EFNA5, CDK5, SERPINE2, PTPN3, IFNA17,
OAZ1, MCAT, FURIN, ANXA1, RHOQ, DPP7, ENTPD5, ARSB, ALAD, SI, HRK, ACHE, PXN, METTL13, TIPARP, MED12, PCSK7

Set: protozoan form
Any individual of the Protozoa. (BRENDA Tissue and Enzyme Source Ontology, BTO_0002503)
